Organism: Homo sapiens
Source: miEAA, miRTarBase mature

microRNAs (71):
hsa-miR-4731-3p hsa-miR-548ae-3p hsa-miR-6768-5p hsa-miR-548aj-3p hsa-miR-642a-5p hsa-miR-6845-3p hsa-miR-8485 hsa-miR-7113-3p hsa-miR-3615 hsa-miR-329-3p hsa-miR-548h-3p hsa-miR-8083 hsa-miR-3913-3p hsa-miR-6751-3p hsa-miR-3183 hsa-miR-6741-3p hsa-miR-6807-5p hsa-miR-6873-3p hsa-miR-548bb-3p hsa-miR-382-3p hsa-miR-6817-3p hsa-miR-5690 hsa-miR-548d-3p hsa-miR-1283 hsa-miR-1197
hsa-miR-4663 hsa-miR-362-3p hsa-miR-5696 hsa-miR-302c-5p hsa-miR-1226-3p hsa-miR-6833-3p hsa-miR-4713-5p hsa-miR-2116-3p hsa-miR-6758-3p hsa-miR-3117-3p hsa-miR-4801 hsa-miR-7110-3p hsa-miR-6892-3p hsa-miR-302b-5p hsa-miR-4803 hsa-miR-548z hsa-miR-4469 hsa-miR-3143 hsa-miR-3614-3p hsa-miR-4639-3p hsa-miR-6715b-3p hsa-miR-4672 hsa-miR-548am-3p hsa-miR-4723-3p hsa-miR-548j-3p
hsa-miR-6867-3p hsa-miR-7977 hsa-miR-302d-5p hsa-miR-216b-3p hsa-miR-548x-3p hsa-miR-548ac hsa-miR-4759 hsa-miR-335-5p hsa-miR-548ah-3p hsa-miR-6074 hsa-miR-532-3p hsa-miR-150-5p hsa-miR-548aq-3p hsa-miR-3169 hsa-miR-1199-5p hsa-miR-6812-3p hsa-miR-603 hsa-miR-4768-5p hsa-miR-6769b-3p hsa-miR-130b-5p hsa-miR-377-3p

microRNA set: ATP9A
